Organism: Xenopus tropicalis
Source: Gene Ontology annotations
Aspect: biological process
Evidence codes: IBA biological aspect of ancestor; IEA electronic annotation; ISS sequence or structural similarity

Genes annotated directly (4):
- usp10 (ubiquitin specific peptidase 10): acts upstream of or within, ISS
- dcaf12 (DDB1 and CUL4 associated factor 12): acts upstream of, ISS
- rmc1 (regulator of MON1-CCZ1): acts upstream of or within, IEA | involved in, IBA
- cisd2 (CDGSH iron sulfur domain 2): acts upstream of or within, IEA; ISS

Genes annotated directly: acts upstream of or within, IEA (9):
atg13, atm, cisd1, mtcl1, mtcl2, mtcl3, pip4k2a, pip4k2c, wdr41

Genes annotated directly: involved in, IBA (11):
- dram1
- gpr137b (G protein-coupled receptor 137B)
- LOC100489390
- LOC101733915
- LOC108648138
- rptor (regulatory associated protein of MTOR, complex 1)
- stk35 (serine/threonine kinase 35)
- ulk1
- ulk2
- ulk3 (unc-51 like kinase 3)
- wac (WW domain containing adaptor with coiled-coil)

Further genes annotated to more specific terms (46):
ambra1, atg2a, becn1, bmf, clec16a, cptp, ctsa, dap, fbxo7, flcn, foxo1, gsk3a, gsk3b, ikbke, LOC100216114, mtm1, mtmr9, mtor, nprl3, phf23, plekhf1, rab3gap1, rnf152, rraga, rragc,
rragd, rubcn, sesn1, sesn2, sesn3, sh3bp4, snx30, snx4, sting1, svip, tbc1d25, tbk1, tfeb, tmem39a, tmem59, trim13, trim59, tsc2, usp30, wdr24, XB5960519

GO term: regulation of autophagy
Any process that modulates the frequency, rate or extent of autophagy. Autophagy is the process in which cells digest parts of their own cytoplasm.
Identifier: GO:0010506
Parent terms: is a regulation of catabolic process
Regulates: regulates autophagy
Child terms with annotated genes: negative regulation of autophagy (16); positive regulation of autophagy (28); regulation of macroautophagy (22); regulation of autophagy of mitochondrion (2); regulation of chaperone-mediated autophagy (1)
